# RP11-475N22.4

Organism: Homo sapiens
Source: miEAA, NPInter mature

microRNAs (8):
- hsa-miR-423-5p
- hsa-miR-106a-3p
- hsa-miR-296-3p
- hsa-miR-362-5p
- hsa-miR-744-3p
- hsa-miR-431-5p
- hsa-miR-3184-3p
- hsa-miR-330-3p
